GO term: GMP metabolic process
Species: Aspergillus nidulans FGSC A4
Database: Gene Ontology annotations
Description: The chemical reactions and pathways involving GMP, guanosine monophosphate.
Identifier: GO:0046037
Synonyms: GMP metabolism
Parent terms: is a purine ribonucleotide metabolic process; is a purine ribonucleoside monophosphate metabolic process
Child terms with annotated genes: GMP biosynthetic process (2)
Aspect: biological process
Evidence codes: IEA electronic annotation

Genes annotated directly (2):
- ANIA_10188 (guanylate kinase): involved in, IEA
- gua1 (GMP synthase (glutamine-hydrolyzing)): involved in, IEA

Further genes annotated to more specific terms (1):
- ANIA_06993 (xanthine phosphoribosyltransferase)
